intermediate epithelia of prostatic urethra, urethra male
Homo sapiens, Human Reference Atlas ASCT+B tables

Located in: prostatic urethra
Organ: urethra male
References: DOI: 10.1002/path.5751

Gene markers (3):
- ESR1 (estrogen receptor 1)
- KRT13 (keratin 13)
- MUC4 (mucin 4, cell surface associated)
